Organism: Caenorhabditis elegans
Source: Alliance of Genome Resources disease annotations
Evidence codes: IEA electronic annotation

Associated genes (2):
- bcmo-2 (Beta,beta-carotene 9',10'-oxygenase): implicated via orthology, IEA based on RPE65 (Hsa), Rpe65 (Mmu)
- bcmo-1 (Beta,beta-carotene 9',10'-oxygenase): implicated via orthology, IEA based on RPE65 (Hsa)

Disease: Leber congenital amaurosis 2
A Leber congenital amaurosis that is characterized by night blindness, some transient improvement in vision, and eventual progressive visual loss and has material basis in mutation in the RPE65 gene on chromosome 1.
Identifier: DOID:0110016
Synonyms: amaurosis congenita of Leber II; EARLY-ONSET RETINAL DYSTROPHY; LCA2; Leber congenital amaurosis type 2; Leber congenital amaurosis type II
Parent terms: is a autosomal recessive disease; is a Leber congenital amaurosis
